Organism: Mus musculus
Source: miEAA, NPInter mature

microRNAs (4):
mmu-miR-5127, mmu-miR-203-3p, mmu-miR-101a-3p, mmu-miR-150-3p

microRNA set: Chd2
